Structure: PHBL
Species: Caenorhabditis elegans
Database: Alliance of Genome Resources curated wild-type expression
Description: Phasmid neurons, probably chemosensory
Identifier: WBbt:0004364
Parent terms: is a lumbar left ganglion neuron; is a PHB; part of phasmid left sensillum

Genes expressed here (158):
- pdf-2: (Nematoda Life Stage, in situ reporter) PMID:19686386
- che-7: (Nematoda Life Stage, in situ reporter) PMID:19621339
- Y55D5A.1: (Nematoda Life Stage, in situ reporter) PMID:15693946
- nphp-1: (Nematoda Life Stage, in situ reporter) PMID:15693946; (Nematoda Life Stage, in situ reporter) PMID:15817158
- sid-3: (Nematoda Life Stage, in situ reporter) PMID:24098140
- gpa-13: (Nematoda Life Stage, in situ reporter) PMID:10192394; (Nematoda Life Stage, in situ reporter) PMID:33378642
- srz-45: (Nematoda Life Stage, in situ reporter) PMID:29293491
- fut-1: (Nematoda Life Stage, in situ reporter) PMID:17369288
- sri-21 (Serpentine Receptor, class I): (Nematoda Life Stage, in situ reporter) PMID:29293491
- gpa-3: (Nematoda Life Stage, immunohistochemistry) PMID:15342507; (Nematoda Life Stage, in situ reporter) PMID:9055081; 1 more
- ncs-1: (Nematoda Life Stage, in situ reporter) PMID:11343658
- peli-1: (Nematoda Life Stage, in situ reporter) PMID:21908398
- ceh-41: (L4 larva Ce, in situ reporter) PMID:32814896
- ckr-1: (Nematoda Life Stage, in situ reporter) PMID:34766905
- flp-4: (Nematoda Life Stage, in situ reporter) PMID:15236235
- tax-6: (Nematoda Life Stage, in situ reporter) PMID:11879652
- K07C11.10 (BBSome-interacting protein 1): (Nematoda Life Stage, in situ reporter) PMID:15693946
- clc-6: (Nematoda Life Stage, in situ reporter) PMID:15693946
- srab-11 (G_PROTEIN_RECEP_F1_2 domain-containing protein): (Nematoda Life Stage, in situ reporter) PMID:29293491
- ser-3: (Nematoda Life Stage, in situ reporter) PMID:17021164
- dop-5: (Nematoda Life Stage, in situ reporter) PMID:27984591
- ocr-2: (Nematoda Life Stage, in situ reporter) PMID:12160748; (Nematoda Life Stage, in situ reporter) PMID:33378642
- srh-142: (Nematoda Life Stage, in situ reporter) PMID:29293491
- srx-14: (Nematoda Life Stage, in situ reporter) PMID:29293491
- che-3: (Nematoda Life Stage, in situ reporter) PMID:10790327
- sru-12: (Nematoda Life Stage, in situ reporter) PMID:29293491
- odr-4: (Nematoda Life Stage, in situ reporter) PMID:9590179; (Nematoda Life Stage, in situ reporter) PMID:24603482
- ceh-82: (L4 larva Ce, in situ reporter) PMID:32814896
- jbts-14 (Transmembrane protein 237 homolog): (Nematoda Life Stage, in situ reporter) PMID:15693946
- npr-5 (G-protein coupled receptors family 1 profile domain-containing protein): (Nematoda Life Stage, in situ reporter) PMID:19356718
- trpa-1: (Nematoda Life Stage, in situ reporter) PMID:17450139
- ida-1: (Nematoda Life Stage, in situ reporter) PMID:11086294
- lad-2: (Nematoda Life Stage, in situ reporter) PMID:33378642
- ceh-13: (Nematoda Life Stage, in situ reporter) PMID:23305862
- srx-110: (Nematoda Life Stage, in situ reporter) PMID:29293491
- sri-26: (Nematoda Life Stage, in situ reporter) PMID:29293491
- ceh-23: (L4 larva Ce, expression assay) PMID:32814896
- lin-41: (Nematoda Life Stage, expression assay) PMID:35622497
- gcy-12: (Nematoda Life Stage, in situ reporter) PMID:26434723
- sgk-1: (Nematoda Life Stage, in situ reporter) PMID:15068796
- cog-1: (Nematoda Life Stage, in situ reporter) PMID:12482710; (L4 larva Ce, in situ reporter) PMID:32814896
- srw-145: (Nematoda Life Stage, in situ reporter) PMID:29293491
- mks-5: (Nematoda Life Stage, in situ reporter) PMID:21689635
- gpa-9: (Nematoda Life Stage, in situ reporter) PMID:10192394
- egl-43: (Nematoda Life Stage, immunohistochemistry) PMID:10049362
- djr-1.2: (Nematoda Life Stage, in situ reporter) PMID:22523093
- gpa-6: (Nematoda Life Stage, immunohistochemistry) PMID:15342507; (Nematoda Life Stage, in situ reporter) PMID:10192394; 1 more
- zfh-2: (L4 larva Ce, expression assay) PMID:32814896
- ncr-1 (NPC intracellular cholesterol transporter 1 homolog 1): (Nematoda Life Stage, in situ reporter) PMID:15509773
- ceh-21: (L4 larva Ce, in situ reporter) PMID:32814896
- qui-1: (Nematoda Life Stage, expression assay) PMID:35201977; (Nematoda Life Stage, in situ reporter) PMID:14988722
- bra-1: (Nematoda Life Stage, in situ reporter) PMID:11353865
- sru-30 (Serpentine Receptor, class U): (Nematoda Life Stage, in situ reporter) PMID:29293491
- srxa-6 (Serpentine Receptor, class T): (Nematoda Life Stage, in situ reporter) PMID:29293491
- amx-1: (Nematoda Life Stage, in situ reporter) PMID:28108553
- ceh-39 (Homeobox protein ceh-39): (L4 larva Ce, in situ reporter) PMID:32814896
- dmsr-1: (Nematoda Life Stage, in situ reporter) PMID:28094002
- pdfr-1: (Nematoda Life Stage, in situ reporter) PMID:18390545
- str-84: (Nematoda Life Stage, in situ reporter) PMID:29293491
- srsx-28: (Nematoda Life Stage, in situ reporter) PMID:29293491
- gpa-15 (Guanine nucleotide-binding protein alpha-15 subunit): (Nematoda Life Stage, in situ reporter) PMID:10192394
- inx-19: (Nematoda Life Stage, in situ reporter) PMID:33378642; (Nematoda Life Stage, in situ reporter) PMID:23093425
- egl-36 (Potassium voltage-gated channel protein egl-36): (Nematoda Life Stage, in situ reporter) PMID:33688626
- glp-1: (Nematoda Life Stage, in situ reporter) PMID:23305862
- srm-4: (Nematoda Life Stage, in situ reporter) PMID:29293491
- ceh-30: (L4 larva Ce, in situ reporter) PMID:32814896
- sri-5: (Nematoda Life Stage, in situ reporter) PMID:29293491
- sru-2: (Nematoda Life Stage, in situ reporter) PMID:29293491
- gpa-14: (Nematoda Life Stage, in situ reporter) PMID:10192394
- str-90: (Nematoda Life Stage, in situ reporter) PMID:29293491
- osm-9: (Nematoda Life Stage, in situ reporter) PMID:9334401
- arl-6: (Nematoda Life Stage, in situ reporter) PMID:15314642
- nphp-4: (Nematoda Life Stage, in situ reporter) PMID:15693946; (Nematoda Life Stage, in situ reporter) PMID:15817158
- C33A12.4: (Nematoda Life Stage, in situ reporter) PMID:15693946
- srh-218: (Nematoda Life Stage, in situ reporter) PMID:29293491
- lin-29: (adult Ce, expression assay) PMID:30599092; (L4 larva Ce, expression assay) PMID:30599092
- pnc-1: (Nematoda Life Stage, in situ reporter) PMID:24753121
- ift-81: (Nematoda Life Stage, in situ reporter) PMID:17535250
- srd-10 (Serpentine Receptor, class D (Delta)): (Nematoda Life Stage, in situ reporter) PMID:29293491
- R102.2: (Nematoda Life Stage, in situ reporter) PMID:15693946
- che-2 (WD_REPEATS_REGION domain-containing protein): (Nematoda Life Stage, in situ reporter) PMID:10518500
- ceh-14: (Nematoda Life Stage, in situ reporter) PMID:33378642; (Nematoda Life Stage, in situ reporter) PMID:23608457; 2 more
- kqt-3: (Nematoda Life Stage, in situ reporter) PMID:15797864
- arrd-4 (Arrestin C-terminal-like domain-containing protein): (Nematoda Life Stage, in situ reporter) PMID:33378642; (Nematoda Life Stage, in situ reporter) PMID:15693946
- eat-4: (Nematoda Life Stage, in situ reporter) PMID:24243022; (Nematoda Life Stage, in situ reporter) PMID:33378642
- sra-14: (Nematoda Life Stage, in situ reporter) PMID:29293491
- nsy-7: (L4 larva Ce, in situ reporter) PMID:32814896
- ceh-100: (L4 larva Ce, expression assay) PMID:32814896
- sru-1: (Nematoda Life Stage, in situ reporter) PMID:29293491
- gpa-18: (Nematoda Life Stage, in situ reporter) PMID:33378642
- sra-39: (Nematoda Life Stage, in situ reporter) PMID:15618405
- trak-1: (Nematoda Life Stage, in situ reporter) PMID:18592415
- srab-8: (Nematoda Life Stage, in situ reporter) PMID:29293491
- pax-3: (embryo Ce, in situ reporter) PMID:26953187
- ceh-88 (Homeobox domain-containing protein): (L4 larva Ce, in situ reporter) PMID:32814896
- osm-6: (Nematoda Life Stage, in situ reporter) PMID:9475731
- gpa-1: (Nematoda Life Stage, in situ reporter) PMID:10197987; (Nematoda Life Stage, in situ reporter) PMID:33378642; 1 more
- mapk-15: (Nematoda Life Stage, in situ reporter) PMID:28745435; (Nematoda Life Stage, in situ reporter) PMID:29301909
- sru-8: (Nematoda Life Stage, in situ reporter) PMID:29293491
- hasp-1: (Nematoda Life Stage, in situ reporter) PMID:18629017
- myrf-1: (Nematoda Life Stage, in situ reporter) PMID:21989027
- gpc-1: (Nematoda Life Stage, in situ reporter) PMID:11867526; (Nematoda Life Stage, in situ reporter) PMID:33378642
- osm-3: (Nematoda Life Stage, in situ reporter) PMID:7714894
- srx-105: (Nematoda Life Stage, in situ reporter) PMID:33378642; (Nematoda Life Stage, in situ reporter) PMID:29293491
- srh-130: (Nematoda Life Stage, in situ reporter) PMID:29293491
- rgs-3: (Nematoda Life Stage, in situ reporter) PMID:17196529
- ceh-48: (L4 larva Ce, in situ reporter) PMID:32814896
- ceh-89: (L4 larva Ce, expression assay) PMID:32814896
- cnx-1: (Nematoda Life Stage, in situ reporter) PMID:16256074
- srh-18: (Nematoda Life Stage, in situ reporter) PMID:24782565
- str-52: (Nematoda Life Stage, in situ reporter) PMID:29293491
- pkc-1: (Nematoda Life Stage, immunohistochemistry) PMID:8132661
- dyf-11: (Nematoda Life Stage, in situ reporter) PMID:15693946
- snai-1 (C2H2-type domain-containing protein): (Nematoda Life Stage, in situ reporter) PMID:24098140
- dkf-1: (Nematoda Life Stage, in situ reporter) PMID:16613841
- ceh-38: (L4 larva Ce, in situ reporter) PMID:32814896
- cank-26: (Nematoda Life Stage, in situ reporter) PMID:15693946
- nekl-1: (Nematoda Life Stage, in situ reporter) PMID:26908619
- flp-7: (Nematoda Life Stage, in situ reporter) PMID:15236235; (Nematoda Life Stage, in situ reporter) PMID:33378642
- ceh-74: (L4 larva Ce, in situ reporter) PMID:32814896
- gpa-2: (Nematoda Life Stage, in situ reporter) PMID:9055081
- tub-1: (Nematoda Life Stage, in situ reporter) PMID:16054097
- sre-43: (Nematoda Life Stage, in situ reporter) PMID:29293491
- srh-74: (Nematoda Life Stage, in situ reporter) PMID:28108553
- srb-6: (Nematoda Life Stage, in situ reporter) PMID:33378642; (Nematoda Life Stage, in situ reporter) PMID:15990090; 1 more
- ceh-44 (Homeobox protein cut-like ceh-44): (L4 larva Ce, expression assay) PMID:32814896
- nlp-58: (Nematoda Life Stage, in situ reporter) PMID:33945998
- ceh-58 (Homeobox domain-containing protein): (L4 larva Ce, expression assay) PMID:32814896
- unc-9: (Nematoda Life Stage, in situ reporter) PMID:19621339
- lite-1 (High-energy light unresponsive protein 1): (Nematoda Life Stage, in situ reporter) PMID:25640076
- dyf-3: (Nematoda Life Stage, in situ reporter) PMID:15713455
- srx-97 (7TM GPCR serpentine receptor class x (Srx) domain-containing protein): (Nematoda Life Stage, in situ reporter) PMID:33397797
- hlh-14: (Nematoda Life Stage, in situ reporter) PMID:21698137; (Nematoda Life Stage, in situ reporter) PMID:14627726
- npr-1: (Nematoda Life Stage, in situ reporter) PMID:12410311
- odr-8: (Nematoda Life Stage, in situ reporter) PMID:24603482
- srb-17: (Nematoda Life Stage, in situ reporter) PMID:29293491
- sre-27: (Nematoda Life Stage, in situ reporter) PMID:29293491
- srt-70 (Serpentine Receptor, class T): (Nematoda Life Stage, in situ reporter) PMID:29293491
- nlp-1: (Nematoda Life Stage, in situ reporter) PMID:11717458; (Nematoda Life Stage, in situ reporter) PMID:10676452
- srab-20 (Serpentine Receptor, class AB (Class A-like)): (Nematoda Life Stage, in situ reporter) PMID:29293491; (Nematoda Life Stage, in situ reporter) PMID:33378642
- sul-2: (Nematoda Life Stage, in situ reporter) PMID:33397961
- exc-7 (RRM domain-containing protein): (newly molted young adult hermaphrodite Ce, expression assay) PMID:32550450
- inx-13: (Nematoda Life Stage, in situ reporter) PMID:19621339
- vab-15: (Nematoda Life Stage, in situ reporter) PMID:11333230
- srz-1: (Nematoda Life Stage, in situ reporter) PMID:29293491
- egl-5: (Nematoda Life Stage, in situ reporter) PMID:35226663; (L4 larva Ce, in situ reporter) PMID:32814896
- srd-16: (Nematoda Life Stage, in situ reporter) PMID:15620651
- tbb-4: (Nematoda Life Stage, in situ reporter) PMID:20421600
- osm-10: (Nematoda Life Stage, in situ reporter) PMID:33378642; (Nematoda Life Stage, in situ reporter) PMID:9874792; 1 more
- ser-4: (Nematoda Life Stage, RNA in situ) PMID:30150774
- srp-2: (Nematoda Life Stage, in situ reporter) PMID:14739286
- arl-13: (Nematoda Life Stage, in situ reporter) PMID:15314642
- clhm-1: (Nematoda Life Stage, in situ reporter) PMID:23884934
- mir-124: (Nematoda Life Stage, in situ reporter) PMID:20176573
- srv-27: (Nematoda Life Stage, in situ reporter) PMID:29293491
- ceh-79 (Homeobox domain-containing protein): (L4 larva Ce, in situ reporter) PMID:32814896
- pdf-1: (Nematoda Life Stage, in situ reporter) PMID:19686386
- srh-270: (Nematoda Life Stage, in situ reporter) PMID:29293491
